Organism: Homo sapiens
Source: DoRothEA, low-confidence levels D and E
Confidence scale: A (highest, curated) to E (lowest, predicted from motifs or co-expression)

Confidence E, positive mode of regulation (471):
PAQR3, NRK, TDRD10, NQO1, SLC1A6, SLC1A3, RNF20, DDHD1, TTN, SH3TC2, HEG1, POMGNT2, RNF111, NOP14, NIT1, RP1L1, SERPINB9, UTRN, GIPC2, VPS13B, MDGA2, AK1, CCR6, OR8I2, GALNT2,
MYOM3, MMP3, POU2F1, MBL2, MPDZ, RBMXL2, MAPRE2, HOXA2, STK38L, MTHFD2L, CEACAM1, OR5M10, H4C2, DDX60, ZC3H13, VEZT, CDH26, MAP4K5, EPHA5, MGP, AFAP1L1, FRG2C, DEFB118, ASB10, CCNB3,
OR5AS1, NRXN1, ABI3BP, TENM4, UBAC2, PDHB, TNIP3, ACER2, FGD3, MYC, AKAP4, HOXB2, NME9, KRTAP3-3, ZNF99, CDC42EP5, TUB, RNF43, SERPINB2, C1QTNF9, ZFP64, ADARB2, RSF1, MTFP1, ADIPOR1,
NLRP11, CER1, YME1L1, NTRK2, RAG1, PCDH1, PATJ, DOC2A, TACC2, HOXB8, RALGAPB, GFRA2, ZFP1, SLC18B1, HOXB9, CSNK1A1, SLC25A25, DNAJC16, RARRES2, CRHR1, NR2F2, FAM110A, OR2B6, P2RX2, SLC7A13,
RIN2, DEPDC1, MAPK10, OVOL1, MTERF4, ANP32E, CDC25B, PRKG1, ZSCAN25, WASHC4, SPATA19, CHD2, GPR176, CROCC, GRM5, GIMAP2, USP40, SPAG11B, PPEF1, ZNF714, CD9, MS4A14, ZNF680, TRA2A, SI,
FOXP1, NCK1, OR13A1, RFXANK, FEZF2, ENPP2, CERS5, BBS1, URGCP, AIMP1, AMPD2, PSPN, SEPTIN7, SOX4, GPR137, KLF7, CATSPERB, CHAT, MEMO1, ATXN1, SENP2, THAP7, DUSP11, SORCS2, SULT2B1,
CST5, SEMA6D, EIF2AK4, UGT8, TRIQK, SGCE, CEP120, CLDN12, CNRIP1, GTF2E2, SLC9A4, SLC19A4P, CREBZF, ASPM, COPRS, DTNA, CLEC2D, KIF20B, KLHL31, SCN11A, RTN1, KIF6, HEY2, NPHP3, OR2M2,
SLC12A6, ANKHD1, GNAS, DDOST, EFNB3, SLC16A2, UQCRB, TNFRSF9, TMPRSS11B, PDLIM5, ENTREP3, SGCG, NPAS4, RHOH, NPEPPS, ZBTB7C, GEMIN8, IFT74, PRODH, EAF2, ZNF267, TAS2R9, PALLD, SHROOM1, BRCC3,
KRT1, PRMT1, ANGPTL2, CCDC185, DCK, OR13C2, PRAMEF12, HMCN1, RAPGEF4, TMPRSS6, PSMD7, SLC24A1, TTC7A, LCP1, CDH20, OR5H1, SCN1A, NAV2, CHTOP, NR2F1, CCDC81, DIAPH3, NT5C3A, GNB5, VPS29,
BTBD3, SEMA3D, ANKHD1-EIF4EBP3, SMARCA4, PPBP, LYG2, OR1J4, FCER2, SGK1, NFIX, FMN2, SYT16, TMCC1, TRIM64B, RBMY1F, PABPC1L, PCDHGA3, SEMA6A, NOVA2, NKX6-3, NOXO1, ANKRD1, RDH13, MON2, ZNF705A,
CHRDL2, METTL3, POU6F1, TUT7, TRAPPC13, PDPR, TRAPPC10, TRAFD1, PICALM, FRG2, DMAC2, NOX4, DOCK7, RABGAP1L, EXOC3L1, IMPG2, MAB21L1, CCPG1, ZNF705G, RNF149, HOXA5, KCTD3, SLC7A9, CYFIP2, COL5A2,
ANKRD18A, SELP, HHIPL1, CGA, PHLDB2, MYO3A, EGFLAM, CKMT1B, SIGIRR, PPP1R36, TMEM126A, FCGRT, STPG1, CHRDL1, BPY2, NRG4, KIAA1328, KCTD10, EYS, NSD1, NAT2, SUGP1, PTPN12, CTSK, DOCK1,
HOXB4, DZANK1, IFIT5, EML5, NR0B2, HOXB6, TIE1, BST2, SORL1, RIN3, SMR3B, HOXB7, ADPGK, CD4, ZNF431, MORN5, NPY5R, CFI, NAIF1, CHRNB4, PYGL, CRLS1, DKK3, ABTB3, HOXA3,
IST1, MSI2, SLC4A2, CBFA2T3, PCNX1, C6orf141, HRNR, MORC4, CYP2R1, DDX42, TMEM255A, HOXB3, CDK5, RIPPLY2, TXLNA, CCDC73, CALCRL, VRK2, ANKMY1, ECT2L, HOXC10, IPCEF1, LIX1, MICB, KIF3A,
ZNF705EP, HOXA6, DNM3, RCAN1, ASPHD1, COBLL1, RANBP3L, SLC3A1, OR52I1, LCE1B, STAT6, CKMT1A, ITK, SH3YL1, TAS2R1, GPR162, CTNNB1, CFTR, MKKS, EFCAB6, CCDC14, KRABD5, PLEKHS1, MAP3K7, TLE6,
SPINK2, NR2E1, NAT1, U2SURP, C16orf78, RS1, TRIM64, MAP4K4, LRBA, SPMIP8, VTCN1, SLC46A3, CCDC7, GFI1, RIF1, KLHL12, MGST1, KIFC3, CFAP47, BAIAP3, SLC35A1, SYT10, POU5F1B, PYROXD1, NECAB1,
KRT71, GCNA, PKM, TPCN1, SCN8A, OGDHL, DHRS9, PRKAR2A, TNFSF15, SEC24A, SPAST, PTPRR, ZBTB40, LNX1, SLC17A4, SLC10A6, SLC5A9, SMR3A, DNAJC21, CABYR, ISLR, SVIL, KRT28, FAABTP, FBXO30,
PRELID3A, CRNN, NEMF, ARHGAP42, WFDC10B, HOXA4, NLGN2, EFCAB14, HEXIM2, LGR4, SRM, TRIM64C, KPNA6, SEC23B, ARSD, BCORL1, GPATCH2, SYTL2, OBI1, BCR, OR2W1, ERC2, TCEAL7, CLDN16, GPRC5C,
KCNT2, STK33, FRG2B, GAPDHS, TMEM263, USP7, PIGW, JAZF1, CLEC12B, CEACAM21, UNKL, APELA, GREB1, TRIM51, ZNF853, RIC1, CPT1C, MRPL38, HACE1, NDUFAF7, PPFIA2

Transcription factor: HOXB5 (homeobox B5)
